# RMGI-ovary

Organism: Homo sapiens
Source: Enrichr library Achilles fitness
Set type: genes whose shRNA knockdown changes the fitness of a cancer cell line more than in other lines
Resource: http://www.broadinstitute.org/achilles

Fitness increased (63):
GUCY2C CLXN LRP12 SIX6 FIP1L1 UNKL PREPL GALNT6 AQP3 LANCL2 CNGB3 ADAMTS18 GJA9-MYCBP GALNTL5 OR7C2 PIK3C2G URI1 PEDS1 ZNF800 KLK1 RHOA UGT2B28 ZNF197 RRM2 UGT2B4
IFNA8 RSPH1 TCEA3 FGD5 HNRNPC ETV7 NELL1 PDGFRA ITGA2B PSMC4 MNT EFCAB3 ZNF585A RNF40 ERF ZNF57 DHX8 EFEMP1 APOM FOXM1 ZNF227 POLR2K ACAT2 SDS OR6B3
PGF MTM1 HPD CCNC OR1N2 OR2G3 SLC10A6 APOO TYROBP GPR151 PYROXD1 IRAG2 NR5A1

Fitness decreased (100):
- VPS28 (VPS28 subunit of ESCRT-I)
- VHLL (VHL like)
- CD3G (CD3 gamma subunit of T-cell receptor complex)
- HNF1B (HNF1 homeobox B)
- EIF2S2 (eukaryotic translation initiation factor 2 subunit beta)
- FOXE3 (forkhead box E3)
- MUL1 (mitochondrial E3 ubiquitin protein ligase 1)
- FBXL20 (F-box and leucine rich repeat protein 20)
- OR10R2 (olfactory receptor family 10 subfamily R member 2)
- COPB2 (coat protein complex I subunit beta 2)
- EAF2 (ELL associated factor 2)
- ABCB1 (ATP binding cassette subfamily B member 1)
- TEAD1 (TEA domain transcription factor 1)
- TRPM3 (transient receptor potential cation channel subfamily M member 3)
- TNS1 (tensin 1)
- RGS9 (regulator of G protein signaling 9)
- PVR (PVR cell adhesion molecule)
- MAN2B2 (mannosidase alpha class 2B member 2)
- GPS1 (G protein pathway suppressor 1)
- C11orf24 (chromosome 11 open reading frame 24)
- HNRNPLL (heterogeneous nuclear ribonucleoprotein L like)
- SLITRK4 (SLIT and NTRK like family member 4)
- PAQR8 (progestin and adipoQ receptor family member 8)
- IK (IK cytokine)
- GABRQ (gamma-aminobutyric acid type A receptor subunit theta)
- USP7 (ubiquitin specific peptidase 7)
- AGBL3 (AGBL carboxypeptidase 3)
- KRT6A (keratin 6A)
- SLC30A8 (solute carrier family 30 member 8)
- RPP40 (ribonuclease P/MRP subunit p40)
- NUP155 (nucleoporin 155)
- RNPS1 (RNA binding protein with serine rich domain 1)
- LOC93432
- FBXW7 (F-box and WD repeat domain containing 7)
- HPGDS (hematopoietic prostaglandin D synthase)
- NAPEPLD (N-acyl phosphatidylethanolamine phospholipase D)
- PAX8 (paired box 8)
- NUP205 (nucleoporin 205)
- ENPP3 (ectonucleotide pyrophosphatase/phosphodiesterase 3)
- PPTC7 (protein phosphatase targeting COQ7)
- BST1 (bone marrow stromal cell antigen 1)
- SBNO1 (strawberry notch homolog 1)
- BCL2L1 (BCL2 like 1)
- TFRC (transferrin receptor)
- UBE2J1 (ubiquitin conjugating enzyme E2 J1)
- UBE2D2 (ubiquitin conjugating enzyme E2 D2)
- TXNDC15 (thioredoxin domain containing 15)
- KRT6C (keratin 6C)
- IARS2 (isoleucyl-tRNA synthetase 2, mitochondrial)
- ZNF100 (zinc finger protein 100)
- PRKCE (protein kinase C epsilon)
- UBL4B (ubiquitin like 4B)
- BHMT2 (betaine--homocysteine S-methyltransferase 2)
- NR0B2 (nuclear receptor subfamily 0 group B member 2)
- SPINK4 (serine peptidase inhibitor Kazal type 4)
- MDM4 (MDM4 regulator of p53)
- GNB1L (G protein subunit beta 1 like)
- CCT5 (chaperonin containing TCP1 subunit 5)
- UTP4 (UTP4 small subunit processome component)
- KRT79 (keratin 79)
- WDR83 (WD repeat domain 83)
- EIF2B3 (eukaryotic translation initiation factor 2B subunit gamma)
- ANTXR2 (ANTXR cell adhesion molecule 2)
- SNRNP27 (small nuclear ribonucleoprotein U4/U6.U5 subunit 27)
- GIT2 (GIT ArfGAP 2)
- DTX3L (deltex E3 ubiquitin ligase 3L)
- CTNNB1 (catenin beta 1)
- SCRT1 (scratch family transcriptional repressor 1)
- POLRMT (RNA polymerase mitochondrial)
- RBM47 (RNA binding motif protein 47)
- KRT75 (keratin 75)
- RAC1 (Rac family small GTPase 1)
- PTPN11 (protein tyrosine phosphatase non-receptor type 11)
- MAN1A2 (mannosidase alpha class 1A member 2)
- AVIL (advillin)
- EIF3J (eukaryotic translation initiation factor 3 subunit J)
- STX19 (syntaxin 19)
- GAP43 (growth associated protein 43)
- ZNF208 (zinc finger protein 208)
- GPR15 (G protein-coupled receptor 15)
- CDH3 (cadherin 3)
- DMRT3 (doublesex and mab-3 related transcription factor 3)
- KMT2C (lysine methyltransferase 2C)
- BCAP29 (B cell receptor associated protein 29)
- CYP2A6 (cytochrome P450 family 2 subfamily A member 6)
- WFDC12 (WAP four-disulfide core domain 12)
- DEFB1 (defensin beta 1)
- EBNA1BP2 (EBNA1 binding protein 2)
- SMC1A (structural maintenance of chromosomes 1A)
- PSMC2 (proteasome 26S subunit, ATPase 2)
- SRRT (serrate, RNA effector molecule)
- AQR (aquarius intron-binding spliceosomal factor)
- CBLL2 (Cbl proto-oncogene like 2)
- STEAP3 (STEAP3 metalloreductase)
- GTSE1 (G2 and S-phase expressed 1)
- ANXA4 (annexin A4)
- SEM1 (SEM1 26S proteasome subunit)
- METAP1 (methionyl aminopeptidase 1)
- EIF2B1 (eukaryotic translation initiation factor 2B subunit alpha)
- EIF2B4 (eukaryotic translation initiation factor 2B subunit delta)
